# nuclear type mitochondrial complex I deficiency 31

Organism: Rattus norvegicus
Source: Alliance of Genome Resources disease annotations
Evidence codes: IEA electronic annotation

A nuclear type mitochondrial complex I deficiency that has material basis in homozygous or compound heterozygous mutation in the TIMMDC1 gene on chromosome 3q13.33.

Associated genes (1):
- Timmdc1 (translocase of inner mitochondrial membrane domain containing 1): implicated via orthology, IEA based on TIMMDC1 (Hsa)

Identifier: DOID:0112071
Synonyms: MC1DN31; TIMMDC1-RELATED CONDITION
Parent terms: is a autosomal recessive disease; is a nuclear type mitochondrial complex I deficiency
